Organism: Mus musculus
Source: CellMarker 2.0
Tissue: Embryo
Condition: normal

Marker genes (1):
- Lyz2 (lysozyme 2): experiment (PMID 31874220)

Cell type: Blood cell, Embryo
Cell Ontology: CL:0000081
Papers: Single cell RNA-sequencing reveals cellular heterogeneity and trajectories of lineage specification during murine embryonic limb development. Matrix biology : journal of the International Society for Matrix Biology 2019 (PMID 31874220)
